Organism: Homo sapiens
Source: ChEA3 tissue library, adipose
Content: genes co-expressed with the factor in samples of this tissue

Co-expressed genes (300):
ATOH1 TLX3 OR4E2 RP1-197J16.2 OR2L9P AC062022.1 RP11-69I13.1 NPVF GPR149 MTCO2P6 RP4-710L4.2 MARK2P11 HMGB3P5 OR6U2P RAET1M RP11-313C15.2 OR2J1 MTCO1P46 PRAMEF5 MAN1A2P1 IGHV3-50 IGKV3-25 REXO1L4P RAC1P6 RP5-1025A1.2
TUBB8P5 PRAMEF10 AC062016.3 CLPTM1LP1 RP11-56P9.8 OR2T6 ABC9-43961700F1.1 OR2T1 OR5P2 RP11-23J9.3 OR6K5P AC007204.3 OR51V1 OR5K3 ANP32D BP-2168N6.1 BOD1L2 KIR2DL5B RP1-90J4.3 OR9I3P LCE6A OR10G6 MED28P8 RP3-366N23.4 RP11-1O7.1
OR52R1 OR10W1 CACNG5 MTND1P35 SPPL2C OR10R3P OR4F14P CST8 UCN3 VN1R32P NXT1P1 UBTFL1 RP11-552E4.3 RP11-114H7.2 RPA2P2 OR4F4 SPATA31A3 VN2R1P DUX4L4 OR5G4P AC152010.1 CXorf51A KRTAP10-2 IMMP1LP2 RAB28P3
RP11-693I21.1 AC005255.6 MYCLP1 SLC16A1P1 RP11-10F11.3 NDUFB4P12 RP11-359H3.4 RP11-286B5.1 OR10J3 ZNRF4 DUXAP11 SERPINB8P1 RP11-480G7.3 HMGB3P19 RP11-21G15.1 PTCD2P1 MBD3L4 RP11-548K12.13 RP11-353J17.3 VENTXP2 ABHD17AP9 OR4F8P SIGLEC21P TM4SF5 MTND2P25
AL031601.4 RP1-43O17.2 SEPHS1P7 CTB-60E11.12 RP11-14J7.1 RPL35AP12 HTR5A OR4K6P CT47A11 RP11-501H19.2 GSX2 OR2Z1 RPEP5 AKAP8P1 ST6GALNAC2P1 MRGPRX4 OR7A3P SMARCE1P7 RP13-278H16.2 MAGEB1 Z95114.7 IGHV3OR16-11 SKP1P3 AC004074.4 CTB-179I1.3
CTD-2057J6.2 DEFB107B CHCHD2P7 RPL35AP22 MTND4P18 SPRR2C RP11-257I8.1 CYP2C59P RP11-307N16.7 RP11-769N22.2 USP17L16P GNPATP OR4S2 YWHAQP9 MT1HL1 SIGLEC30P RP11-451H23.2 AC024082.3 AC114755.5 CTD-3020H12.3 MTND5P16 FTLP16 PLCE1P1 FEM1AP3 RPS3AP17
RP1-288M22.1 PRAMEF18 RP11-14C10.2 CH17-128G5.1 PPP4R3C DPPA2P3 BNIP3P7 KRTAP13-3 ARF4P3 VN1R66P OTP CETN1 RP11-98H4.1 CYP21A2 RP3-363L9.1 ZNF646P1 IFNL4P1 OR10J6P RP11-448K10.1 PRR20A PRR20B PRR20D PRR20E RP13-157F18.2 TRIM49C
GLOD5 RP11-1217F2.17 RP11-767C4.1 FAM47DP DEFB4B RP4-736I12.1 CTD-2324A24.2 GAMTP2 RP1-127L4.10 RP11-541H12.1 RP11-1081L13.3 KRT125P RPSAP33 OR4G2P OR5M1 DNAJA1P6 OR10D5P OR14I1 RPL23P10 RP11-583F24.4 RP11-810H18.1 RP3-340H11.2 RP11-478H13.4 PIGPP3 RP11-58E21.1
SNRPGP16 PRAMEF7 AC016908.1 OR3A4P OR1A2 OR7E156P RPS20P21 OR4K17 AL357140.1 OTOL1 LDHAL6DP QTRT1P1 RP11-496I2.7 RP11-1109M24.15 DUX4L13 TFAMP2 VN1R92P KRT18P56 OR4H6P OR4P4 AC140725.8 IGKV1OR2-1 KIR3DL3 TOMM22P4 CDX4
AC092642.1 DEFB107A CTD-3187F8.7 RP11-185O21.1 HAUS6P2 OLFM3 OR5A2 RP11-61D1.3 AC127383.1 HSPD1P15 POU5F1P2 OR51G2 GHC-1077H7.2 RP11-416K24.1 RP11-366M4.18 LARP1BP1 CYP11B2 RP11-529J17.3 RCC2P5 RP11-536C10.20 TRBV6-7 NACAP7 NPM1P30 MED15P8 DUSP5P2
KLHL1 PRAMEF26 MROH4P BX682235.1 IFNA10 RP1-276J11.3 OR4A21P VN1R33P RP11-434D2.8 OR4A50P PRSS55 BECN1P2 RP11-285M22.2 AC003958.6 TGM6 GAPDHP56 CST13P LL0XNC01-177E8.2 CTB-23I7.1 DDX43P2 RAB28P4 RP1-203C2.4 RP11-419C19.3 RP11-483E23.3 MTND6P17
RP11-559N14.6 RP11-420H19.1 OR5AP1P OR4K13 TGIF2LX RP11-26C10.1 MTND6P20 CTD-2345H1.1 AC007679.4 DKKL1P1 RP11-493E3.2 OR10AF1P OR6B3 OR52E8 OR52Y1P Z84721.4 OR5H3P ZNF725P CTA-326K9.1 RPL5P20 PIGCP2 RP11-959I15.1 RP11-189G24.2 MRPS17P3 RP11-432L12.1

Transcription factor: DMRTB1 (DMRT like family B with proline rich C-terminal 1)
